Structure: main olfactory bulb external plexiform layer
Species: Mus musculus
Database: Alliance of Genome Resources curated wild-type expression
Identifier: EMAPA:35607
Parent terms: is a main olfactory bulb layer
Aspect: anatomical structure

Genes expressed here (64):
- Cadps (Ca2+-dependent secretion activator): (TS28, immunohistochemistry) PMID:16506193
- Calb1 (calbindin 1): (TS28, immunohistochemistry) PMID:10064882
- Calu (calumenin): (TS28, immunohistochemistry) PMID:22178608
- Camk2n1 (calcium/calmodulin-dependent protein kinase II inhibitor 1): (TS28, RNA in situ) PMID:20693275
- Cdh4 (cadherin 4): (TS28, immunohistochemistry) PMID:17278136
- Cdh6 (cadherin 6): (TS28, immunohistochemistry) PMID:17278136
- Cnp (2',3'-cyclic nucleotide 3' phosphodiesterase): (TS28, immunohistochemistry) PMID:21545793
- Cpa6 (carboxypeptidase A6): (TS28, RNA in situ) PMID:15950771
- Cxadr (coxsackie virus and adenovirus receptor): (TS27, RNA in situ) PMID:16841169; (TS26, RNA in situ) PMID:16841169; 1 more
- Cyfip1 (cytoplasmic FMR1 interacting protein 1): (TS28, RNA in situ) PMID:20029941
- Egfr (epidermal growth factor receptor): (TS28, western) PMID:16488402; (TS28, RT-PCR) PMID:16488402
- Emx2 (empty spiracles homeobox 2): (TS28, immunohistochemistry) PMID:9831645
- Epha5 (Eph receptor A5): (TS28, knock-in reporter) PMID:19326470; (TS28, RNA in situ) PMID:19326470; 1 more
- Erbb2 (erb-b2 receptor tyrosine kinase 2): (TS28, western) PMID:16488402; (TS28, RT-PCR) PMID:16488402
- Erbb3 (erb-b2 receptor tyrosine kinase 3): (TS28, RT-PCR) PMID:16488402
- Erbb4 (erb-b2 receptor tyrosine kinase 4): (TS28, western) PMID:16488402; (TS28, RT-PCR) PMID:16488402
- Esr2 (estrogen receptor 2 (beta)): (TS26, immunohistochemistry) PMID:17159139
- Eva1c (eva-1 homolog C): (TS28, immunohistochemistry) PMID:24040182; (TS27, immunohistochemistry) PMID:24040182; 2 more
- Fabp7 (fatty acid binding protein 7, brain): (TS28, immunohistochemistry) PMID:7956838
- Fat3 (FAT atypical cadherin 3): (TS28, RNA in situ) PMID:17131403; (TS27, immunohistochemistry) PMID:17131403
- Flt3 (FMS-like tyrosine kinase 3): (TS28, RNA in situ) PMID:7917833
- Gfap (glial fibrillary acidic protein): (TS28, immunohistochemistry) PMID:7956838
- Il1rapl2 (interleukin 1 receptor accessory protein-like 2): (TS28, RNA in situ) PMID:11587848
- Kif26a (kinesin family member 26A): (TS28, RNA in situ) PMID:41360914
- L1cam (L1 cell adhesion molecule): (TS28, immunohistochemistry) PMID:1723996; (TS27, immunohistochemistry) PMID:1723996
- Lgals1 (lectin, galactose binding, soluble 1): (TS28, immunohistochemistry) PMID:9727835
- Lhx2 (LIM homeobox protein 2): (TS28, RNA in situ) PMID:17329426
- Map2 (microtubule-associated protein 2): (TS27, immunohistochemistry) PMID:17131403; (TS28, immunohistochemistry) PMID:27026654
- Mapk4 (mitogen-activated protein kinase 4): (TS28, RNA in situ) PMID:20956558
- Mboat7 (membrane bound O-acyltransferase domain containing 7): (TS26, immunohistochemistry) PMID:23097495
- Ncam1 (neural cell adhesion molecule 1): (TS27, immunohistochemistry) PMID:1723996
- Ncan (neurocan): (TS27, immunohistochemistry) PMID:10861539; (TS26, immunohistochemistry) PMID:10861539
- Neo1 (neogenin): (TS28, RNA in situ) PMID:23457482; (TS24, RNA in situ) PMID:23457482; 1 more
- Nfia (nuclear factor I/A): (TS28, immunohistochemistry) PMID:22886731
- Nrg1 (neuregulin 1): (TS28, RT-PCR) PMID:16488402
- Nrg2 (neuregulin 2): (TS28, RT-PCR) PMID:16488402
- Nrg3 (neuregulin 3): (TS28, RT-PCR) PMID:16488402
- Nrgn (neurogranin): (TS28, RNA in situ) PMID:20693275
- Nrgnos: (TS27, RNA in situ) PMID:20693275
- Nwd1 (NACHT and WD repeat domain containing 1): (TS28, immunohistochemistry) PMID:30004576
- Omp (olfactory marker protein): (TS28, RT-PCR) PMID:16488402
- Plp1 (proteolipid protein (myelin) 1): (TS25, immunohistochemistry) PMID:12966208; (TS28, immunohistochemistry) PMID:12966208
- Plppr5 (phospholipid phosphatase related 5): (TS28, immunohistochemistry) PMID:35496908
- Ppfia2 (protein tyrosine phosphatase, receptor type, f polypeptide (PTPRF), interacting protein (liprin), alpha 2): (TS28, immunohistochemistry) PMID:21618221
- Ppfia4 (protein tyrosine phosphatase, receptor type, f polypeptide (PTPRF), interacting protein (liprin), alpha 4): (TS28, immunohistochemistry) PMID:21618221
- Ptprd (protein tyrosine phosphatase receptor type D): (TS28, immunohistochemistry) PMID:27026654
- Ptprz1 (protein tyrosine phosphatase receptor type Z, polypeptide 1): (TS28, immunohistochemistry) PMID:10861539; (TS27, immunohistochemistry) PMID:10861539; 1 more
- Rack1 (receptor for activated C kinase 1): (TS26, RNA in situ) PMID:16414032
- Rgma (repulsive guidance molecule family member A): (TS24, RNA in situ) PMID:23457482; (TS28, RNA in situ) PMID:23457482; 1 more
- Rgmb (repulsive guidance molecule family member B): (TS28, RNA in situ) PMID:23457482; (TS24, RNA in situ) PMID:23457482; 1 more
- Robo2 (roundabout guidance receptor 2): (TS23, immunohistochemistry) PMID:20723208
- Slc29a4 (solute carrier family 29 (nucleoside transporters), member 4): (TS28, immunohistochemistry) PMID:17408864
- Slc6a4 (solute carrier family 6 (neurotransmitter transporter, serotonin), member 4): (TS28, immunohistochemistry) PMID:19625505
- Snca (synuclein, alpha): (TS27, immunohistochemistry) PMID:19885730; (TS26, immunohistochemistry) PMID:19885730
- Stx12 (syntaxin 12): (TS28, immunohistochemistry) PMID:12172780
- Tjp1 (tight junction protein 1): (TS28, immunohistochemistry) PMID:8201022
- Tnc (tenascin C): (TS27, immunohistochemistry) PMID:18570250
- Trmt1l (tRNA methyltransferase 1 like): (TS28, knock-in reporter) PMID:17198746
- Tshz1 (teashirt zinc finger family member 1): (TS28, knock-in reporter) PMID:24487590
- Unc5a (unc-5 netrin receptor A): (TS24, RNA in situ) PMID:23457482
- Unc5b (unc-5 netrin receptor B): (TS24, RNA in situ) PMID:23457482
- Unc5c (unc-5 netrin receptor C): (TS24, RNA in situ) PMID:23457482
- Unc5d (unc-5 netrin receptor D): (TS24, RNA in situ) PMID:23457482
- Uqcc1 (ubiquinol-cytochrome c reductase complex assembly factor 1): (TS28, RNA in situ) PMID:11118897
